Pathway: allantoin degradation to ureidoglycolate I (urea producing)
Species: Mus musculus
Database: MouseCyc, ConsensusPathDB

Genes (1):
Allc
